FAM171A1
Homo sapiens, miEAA, miRTarBase mature

microRNAs (4):
- hsa-miR-877-5p
- hsa-miR-96-5p
- hsa-miR-124-3p
- hsa-miR-103a-3p
